Organism: Mus musculus
Source: Enrichr library Allen Brain Atlas 10x scRNA 2021
Set type: marker genes of a cell type
Resource: https://portal.brain-map.org/

Up-regulated or higher (13):
Fancd2, Wwc1, Lrrtm2, Rprm, Lmo1, P4ha1, Marf1, Smurf1, Gm15337, Ccdc12, Gm11418, Rps6kl1, Rnf180

Down-regulated or lower (11):
Lrrtm4 Slc2a13 Dpp6 Unc5c Mblac2 Mif Kctd16 Nav1 Zbtb20 Tmem178b Srgap3

Set: Mouse 321 L6 CT CTX
